Organism: Homo sapiens
Source: Enrichr library DisGeNET
Set type: genes associated with a disease
Resource: https://www.disgenet.org

Genes (82):
AKT1, ALOX12, ALOX5, AMH, AR, ATF7IP, AZF1, BAP1, BCL2, BRAF, CCDC54, CCND2, CDK4, CDKN2A, CLU, CRIPTO, CTAG1A, CTAG1B, CTSL, CYP1A1, CYP1A2, DDX3Y, DMRT1, ENTPD5, ERCC1,
ERCC4, ERV3-1, FGFR2, FGFR3, FH, FLT1, FXYD5, GATA4, GDNF, GHS, GHSR, GSTM1, GSTP1, GTF2H2, HMGA2, HRAS, HSPB1, HSPB2, HSPB3, IFI44, IGF1R, IGF2, IGFALS, IGHV1-12, INHBB,
KDR, KIT, KITLG, KLK14, KRAS, MAPK8IP1, MGMT, MSH4, NANOG, PATZ1, PCNA, PDE11A, PDGFRB, PGF, POU5F1, PRKAR1A, PRSS21, PSMC6, PTEN, PTTG1, SERINC1, SERINC2, SERINC3, SLC5A5, STK11,
TP53, VEGFA, VHL, WDR77, XIST, XPA, ZNF354A

Set: Testicular Neoplasms
